# nonautoimmune hyperthyroidism

Organism: Homo sapiens
Source: Alliance of Genome Resources disease annotations
Evidence codes: IAGP association of genotype and phenotype

A hyperthyroidism that is characterized by passive transfer of maternal autoantibodies and that has material basis in heterozygous mutation in the thyroid-stimulating hormone receptor gene (TSHR) on chromosome 14q31.

Associated genes (1):
- TSHR (thyroid stimulating hormone receptor): implicated, IAGP PMID:18306976; IAGP

Identifier: DOID:0081101
Synonyms: nonautoimmune hyperthyroidism, autosomal dominant; nonautoimmune hyperthyroidism, congenital; Toxic Thyroid Hyperplasia, Autosomal Dominant
Parent terms: is a autosomal dominant disease; is a hyperthyroidism
